# WAY-303473

Organism: Homo sapiens
Source: Probes & Drugs

Targets (4):
- L3MBTL1 (L3MBTL histone methyl-lysine binding protein 1): biochemical pActivity 4.5
- MAPT (microtubule associated protein tau): biochemical pActivity 4.57
- MEX-5: biochemical pActivity 4.32
- TGR: biochemical pActivity 4.95
